Organism: Mus musculus
Source: Enrichr library MGI Mammalian Phenotype 2017
Set type: genes associated with a phenotype

Genes (158):
Coq2, Wars2, Dpm3, Rnf10, Nme6, Ercc3, Myb, Nampt, Cinp, Zmiz2, Rab40c, Kdm8, Mbd6, Adar, Sdhc, Lss, Rpa1, Gps1, Gnpda1, Fgfr1, Pik3c2a, Gjb3, Atp6v1d, Apbb2, Fadd,
Frs2, Dbn1, Ahcy, Diaph3, Chd1, Vps25, Scx, Tbx4, Dhx30, Xrcc3, Tardbp, Ptpn12, Itpr1, Rgp1, Cdca5, Nr6a1, Yipf5, Dhfr, Pparg, Egr1, Yars1, Fnta, Stx3, Cnnm2, Dnajc9,
Cript, Snrnp200, Gtf2b, Lrp1, Timm22, Ryr2, Otub1, Elof1, Ift88, Stx18, Anapc4, Coa5, Asf1a, Sufu, Myo18a, Srd5a3, Atp2a2, Cep164, Lgi4, Rptor, Gfpt1, Ddost, Pard3, Cox4i1, Wee1,
Nxn, Supt4a, Nsf, Atp6v1c1, Srp9, Prdm10, Plpp3, Furin, Dstn, Eaf1, Dmap1, Isca1, Prpf18, Ccnb1, Ints12, Smo, Folr1, Actg1, Exosc8, Snai2, Prep, Map3k7, Pibf1, Ipo11, Krit1,
Tmed10, Arid3a, Palb2, Pmm2, Slc25a3, Wdr12, Dicer1, Cenpo, TP53BP2, Rint1, Fgf9, Hace1, Atp6v1b2, Shh, Hspa5, Aurka, Plk1, Crybg1, Daam1, C1ORF112, Ddx41, Eif2b3, Eprs1, Tfeb, Cr1l,
Med11, Pccb, Slc40a1, Atp5mg, Pnn, Zfp207, Cdc20, Atp6v0d1, Mrm3, 4933427D14Rik, Eomes, Polr2h, Mybl2, Gart, Get1, Atp6v0a1, Elp3, Gjc1, Tmem100, Atp5f1b, Thbd, Atr, Coq6, Mettl16, Cox19,
Acvr1b, Pigh, Mtch2, Tead1, Exoc8, Mcu, Fgf8, Mrps25

Gene list: MP:0013293 embryonic lethality prior to tooth bud stage
